# X-linked adrenal hypoplasia congenita

Organism: Homo sapiens
Source: Rat Genome Database disease ontology annotations
Evidence codes: IAGP association of genotype and phenotype; ISS sequence or structural similarity

An adrenal cortical hypofunction that is characterized by a reduction in adrenal gland function resulting from incomplete development of the adrenal cortex and has material basis in the nuclear receptor NR0B1 (DAX1) gene.

Genes annotated directly (1):
- NR0B1 (nuclear receptor subfamily 0 group B member 1): IAGP from ClinVar; IAGP from OMIM; IAGP from ClinVar PMID:10210708; 15 more

Identifier: DOID:0080156
Synonyms: adrenal hypoplasia congenita; AHC; AHCH; AHC WITH HHG; AHC with isolated gonadotropin deficiency; AHX
Parent terms: is a X-linked recessive disease; is a adrenal cortical hypofunction; is a Adrenal Insufficiency
